Gene list: holoprosencephaly
Species: Homo sapiens
Database: Harmonizome dataset GeneRIF Biological Term Annotations
Description: A congenital nervous system abnormality characterized by failed or incomplete separation of the forebrain early in gestation; it is accompanied by a spectrum of characteristic craniofacial anomalies. (Human Disease Ontology, DOID_4621)
Set type: biological term
Association: gene-biological term associations from literature-supported statements describing functions of genes
Measurement: association by literature curation

Genes (18):
APOB, APOE, CDON, DLL1, FBXW11, FGF8, FOXH1, GAS1, GLI2, NODAL, NOG, NOTCH1, SHH, SIX3, STIL, TGIF1, TWSG1, ZIC2
